# MYC mouse

Organism: Mus musculus
Source: Enrichr library TRRUST Transcription Factors 2019
Set type: curated targets of a transcription factor
Resource: https://www.grnpedia.org/trrust/

Genes (49):
- Fasl (Fas ligand)
- Mxi1 (MAX interactor 1, dimerization protein)
- Cebpd (CCAAT/enhancer binding protein delta)
- Ca1 (carbonic anhydrase 1)
- Timp3 (tissue inhibitor of metalloproteinase 3)
- Tert (telomerase reverse transcriptase)
- Snai1 (snail family zinc finger 1)
- Pdgfrb (platelet derived growth factor receptor, beta polypeptide)
- Acp5 (acid phosphatase 5, tartrate resistant)
- Cdkn1a (cyclin dependent kinase inhibitor 1A)
- Ezh2 (enhancer of zeste 2 polycomb repressive complex 2 subunit)
- Hdac2 (histone deacetylase 2)
- Trp53 (transformation related protein 53)
- Cdca7 (cell division cycle associated 7)
- Slc11a1 (solute carrier family 11 (proton-coupled divalent metal ion transporters), member 1)
- Bcl2 (B cell leukemia/lymphoma 2)
- Cdkn2a (cyclin dependent kinase inhibitor 2A)
- Mir18b (microRNA 18b)
- Zbtb17 (zinc finger and BTB domain containing 17)
- Eif4e (eukaryotic translation initiation factor 4E)
- Cdh1 (cadherin 1)
- Ptma (prothymosin alpha)
- Dkk1 (dickkopf WNT signaling pathway inhibitor 1)
- Odc1 (ornithine decarboxylase, structural 1)
- Tfam (transcription factor A, mitochondrial)
- Hnrnpa1 (heterogeneous nuclear ribonucleoprotein A1)
- Cav1 (caveolin 1, caveolae protein)
- Bax (BCL2-associated X protein)
- Eed (embryonic ectoderm development)
- Hnrnpa2b1 (heterogeneous nuclear ribonucleoprotein A2/B1)
- Ndrg1 (N-myc downstream regulated gene 1)
- Myc (Myc proto-oncogene, bHLH transcription factor)
- Cad (carbamoyl-phosphate synthetase 2, aspartate transcarbamylase, and dihydroorotase)
- Wnt4 (WNT family member 4)
- Mta1 (metastasis associated 1)
- Suz12 (SUZ12 polycomb repressive complex 2 subunit)
- Slc1a2 (solute carrier family 1 (glial high affinity glutamate transporter), member 2)
- Nfia (nuclear factor I/A)
- Zfp36 (zinc finger protein 36)
- Mir122 (microRNA 122)
- Nop56 (NOP56 ribonucleoprotein)
- Cdk4 (cyclin dependent kinase 4)
- Rhoa (ras homolog family member A)
- Ccnd2 (cyclin D2)
- Nrgn (neurogranin)
- Cdkn2b (cyclin dependent kinase inhibitor 2B)
- Trrap (transformation/transcription domain-associated protein)
- Bcat1 (branched chain aminotransferase 1, cytosolic)
- Ccnb1 (cyclin B1)
